Organism: Candidozyma auris
Source: Gene Ontology annotations
Aspect: cellular component
Evidence codes: IEA electronic annotation

Genes annotated directly: located in, IEA (8):
B9J08_001636, B9J08_003081, B9J08_002497, B9J08_005130, B9J08_002487, B9J08_003220, B9J08_003856, B9J08_001038

GO term: old mitotic spindle pole body
The spindle pole body that exists in a cell prior to spindle pole body duplication. An old spindle pole body segregates to the daughter cell upon mitosis, and lacks active proteins involved in signaling exit from mitosis.
Identifier: GO:0071957
Synonyms: old SPB
Parent terms: is a mitotic spindle pole body
